Gene set: ifn alpha signaling pathway
Species: Homo sapiens
Database: Harmonizome dataset Biocarta Pathways
Link: http://cgap.nci.nih.gov/Pathways/BioCarta/h_ifnaPathway
Set type: pathway
Association: protein-pathway associations from curated pathways
Measurement: association by literature curation

Genes (9):
- IFNA1 (interferon alpha 1)
- IFNAR1 (interferon alpha and beta receptor subunit 1)
- IFNAR2 (interferon alpha and beta receptor subunit 2)
- IFNB1 (interferon beta 1)
- JAK1 (Janus kinase 1)
- ST13 (ST13 Hsp70 interacting protein)
- STAT1 (signal transducer and activator of transcription 1)
- STAT2 (signal transducer and activator of transcription 2)
- TYK2 (tyrosine kinase 2)
